Gene set: intermediate stratum of THyB-P
Species: Mus musculus (genes given as human orthologs)
Database: Harmonizome dataset Allen Brain Atlas Adult Mouse Brain Tissue Gene Expression Profiles
Set type: tissue
Association: gene-tissue associations by differential expression of gene across tissues
Measurement: gene expression by in situ hybridization

High expression (1329):
CEP15, DENND4B, GPR174, IPO9, CFAP58, SHISA2, SLC5A12, ABCA6, PGM1, WNT8A, MEOX1, RPL12, CACNG1, AATF, RNF128, BAG2, SGCZ, MYOZ1, TM9SF4, F8, TIGD3, EGF, RBM6, PRKACB, RNF135,
MTX2, CTXN2, GNB2, KIAA1328, CANX, AGBL2, PLAAT1, RIPK1, CHRDL1, NUP155, IL1RAPL1, HOXD10, FAM161B, RMDN2, CHST7, PLA1A, PLAC1, DNAAF2, PSMG2, GABRG2, CENPO, PRSS50, RPL37, ARHGAP24, RAB23,
PDILT, IDO1, DUSP13B, BARHL2, RNF38, KATNA1, TUT1, LOC102723899, LILRA5, NOTO, GDPGP1, ATF3, SERPINB8, CD1D, HNRNPLL, COL19A1, WBP1, VPS72, GHRHR, MYH7, SIGLECL1, ITFG1, YJU2, NXPH1, E2F3,
DNAJC16, RYR3, MCCC1, FAH, GLIS2, HOOK3, ZNF267, TNFSF8, ITLN1, GPR156, CALR3, DUSP19, HHAT, CHRNA2, CDC16, FOXJ2, SMC5, RPL6, DNAJC17, RER1, SNCAIP, SLA2, CD86, FAM114A2, SOX11,
AFM, SLAMF1, ZFP82, IL6R, DNA2, GLO1, KERA, EIF2AK2, AR, NHLH2, NKPD1, TMEM273, P3H1, SCRG1, FKBP6, FCER1G, ADM, DRAM1, FRAT1, MTSS2, CRIP3, MOB3A, RASSF6, ARHGAP6, PER3,
METTL9, SOCS4, SCG2, ALG5, OBI1, CLNK, MIOX, CARTPT, MTHFD2L, CENPF, NOM1, FAM178B, TAC1, CMPK1, SSR4, TMEM14C, RCAN1, PCDHGC4, CDK20, RIPPLY3, SDF4, RNF40, SURF4, TDRD7, RPS6KB2,
EIF4EBP1, HDGF, NFIL3, ABCA13, SKIDA1, WIF1, TMEM97, HADH, RPL37A, FASTKD4, FBP1, VPREB3, CMKLR2, USP16, CD180, RRAS2, RPL21, SLC35A1, TMEM165, SLIT2, SYT5, ALPG, GUCY2C, TMEM209, GNAS,
INTS3, ST8SIA3, FBXO8, ZNF91, TEX22, RNF139, OPTC, RNF170, CNN1, SMTNL2, ADCYAP1, GZMK, HSF5, PPM1M, ERG, MSRB2, ATP6V1C1, TGFBR1, BRCA1, CCL24, PEX11G, PRR18, TMEM53, FOXJ3, CSPP1,
RAB24, IGFBPL1, BLK, TEX44, PLSCR1, ANKS6, GABRB1, ZG16, COL6A2, CDK5R2, EXOC6, GRAP2, DOCK7, STAT6, HSPB7, MOGAT2, GLMP, DMWD, CYP4F22, MMP15, AQP7, FSCN2, PREPL, LRCH1, INA,
IL17D, TMPRSS6, CHD2, BAIAP2L1, GPR22, CLCC1, SIRT4, SELL, PARVG, DNHD1, SGSM1, CST7, EML6, TAF4B, UTF1, GOLGB1, DGKB, MYCBP2, WDR6, TMPRSS11D, NUP210, MEP1A, REG3G, TXNRD2, RANGAP1,
CCDC6, MYBPC2, MCTP1, LMBR1L, RBM11, FBP2, SPTA1, EDEM1, LARS2, LANCL1, GBP7, IL20RB, FBXL5, MMP11, ACP7, C2orf68, UCP1, SOX12, LILRB3, DPYSL5, SHQ1, TTC4, AQP3, RPS23, YTHDF2,
PCBD1, WDR55, RETN, DLX3, C3, LINGO4, WDR73, RBBP9, MACROH2A1, AARSD1, EBI3, SYNPO2L, TLE2, PARP8, GALNT13, RGS7, MGARP, L2HGDH, LZTFL1, PNLIP, PLA2G12A, DNASE2, TCEA2, SPACA7, ENO4,
PACC1, IL24, MTF1, GALNT15, FLT1, PCSK1N, EIF4A3, OSBPL2, C14orf39, SLC16A10, USP9X, SYNGR3, D2HGDH, GGNBP2, VPS52, KDM4B, TSC22D1, POLD2, NAGA, KLK3, ACTL7B, F3, RECQL5, CERS5, GIGYF1,
DRC1, STMN4, NIPSNAP3A, RNF151, MRPS18C, ENPP1, GRIN2D, YWHAE, DPH6, CANT1, P2RY1, AADAT, POLR1D, POFUT2, CBY3, PPEF2, APOF, KPNA7, CEP41, ZNF362, DDX47, CBFA2T2, RALYL, DCAF11, CMC2,
ZNF658, PLXDC2, CYP26A1, EPHB3, EIF4EBP2, CDK18, PANX3, SLC38A10, CD96, PIK3C2G, ERO1A, ECHDC1, C2, GEMIN4, MTMR9, DNMBP, CAPN9, CREBZF, MAFK, STMND1, CALCRL, WFDC1, GPR35, RTCB, CALCR,
DCDC2, LIN28B, NPY1R, SEMA4A, SH3PXD2B, GET4, TCF25, FHL5, PCDHGA12, CPN1, SLC5A11, CYP39A1, DDX3Y, TAP2, GTF2I, ZNRD2, MAT1A, SLC6A6, RPL8, ATPAF2, PARD6G, ARPC1B, TMEM163, PRNP, GALNS,
TTLL12, PPP1R16A, BIRC5, DERL2, RFC4, DCPH1, TNXB, SLC17A9, NXPH4, MRGPRX3, TSLIG2, COL4A1, AURKA, FXYD1, CLCN1, RFX1, SNX9, LMNA, ALDH9A1, CATSPER3, TMEM204, EMP3, BUB3, NLE1, HTR2A,
NALF1, ZNF346, GPX3, ILK, S100A6, TP53RK, CELSR3, KRT14, HSP90B1, SYTL4, NRSN1, PITX2, TP53I11, MCFD2, PCDHGB5, ERMARD, RNASE9, SPATA4, RAB34, ABCC9, HES7, TMIE, USP21, CCNE2, MPG,
COL16A1, THAP2, FGF4, SPAG11B, SYNGR2, TIPIN, AFF3, MPZL2, TSLIG3A, EPX, FOXB1, ZFAND2B, ARHGAP27, CCL22, DNAJC24, GABRP, AIMP2, CYB561D2, FGB, HSD17B10, SGIP1, DHPS, CHD4, ZNF286A, CNTN5,
ACOX1, ZSWIM3, BPI, CPA5, FCRLA, ZC3H8, CSTPP1, ACOXL, CD5L, TIMP2, NYAP1, LTC4S, SMTN, COL4A3, SMPD2, PPCDC, SLC5A2, CDC42EP5, NIT2, BSX, EPHB1, TIPARP, MATN1, EARS2, ANXA13,
ALDH18A1, GGCX, ZFAND3, MAGEL2, SLC39A9, IMPA2, UBQLN1, KIF18A, GAST, OAZ1, PECR, CPNE1, FXYD5, ZFAND2A, MASP2, SNRNP25, EID2B, CNGA2, DYRK1A, RPRM, SCN7A, CCN4, BDNF, EDAR, SLC7A6OS,
ZMIZ1, APBA1, PDLIM7, XIRP1, HYAL1, PIK3R4, NLRC4, MAGEE2, OSTC, TMEM79, KTI12, INTS8, ADCK5, CALB1, HACD1, LEPR, GABRQ, ZMYM3, VASH1, ASB4, GP9, LMAN2L, GATA2, KIF22, NYX,
TMEM201, RPL35, GASK1A, TRAK1, OR2T1, MUC13, P2RX7, FAF2, ERMAP, OTOR, CRTC3, ZMYND8, PATL1, HOXB6, HDC, UNC5D, BIRC6, CCDC77, FZD9, ACRV1, CHURC1, ARMC8, ERAP1, TP53BP1, TRAF3IP2,
PHYH, MAPK1IP1L, ITM2B, UBE2A, MKRN2OS, BMP15, C1S, ECE2, CLDN7, SERPING1, SBNO1, PGF, ST18, LYZL1, TMEM95, ZNF462, MAP7D3, FLII, MSI1, SSBP4, ZNF664, MOSMO, MPO, SLC25A27, THUMPD2,
EMG1, ARHGEF17, CCL28, SLC31A1, LOX, TSPAN3, TMEM168, DEGS2, CLSTN2, EMC3, RPL4, GJB5, MRGPRE, SERPINA12, ZDBF2, PLEC, H2AZ1, IKZF1, IAH1, DONSON, FECH, IRGQ, PAPOLA, RBM14, NLRP3,
MKRN1, FAT3, SLC17A2, RASGRP3, CSNK1E, ALDH2, C10orf62, STAT5A, LYPD3, SPATS2, CHRM5, TOP3A, ZCWPW1, DHFR, SAP130, CRYBB1, MEX3D, POSTN, MTIF2, CD3E, KDM4C, CHDH, PDIA2, MATK, MYO1E,
CDK1, SLC7A10, UBE3A, RAD51B, CUL7, C1D, PARP9, ZBTB20, NUF2, BAIAP2L2, FNDC3B, SRP72, RAB39A, RPS27L, EPGN, USF1, RAD51D, NR4A2, PDE4B, TOB1, CAPNS1, MS4A7, MMAA, CIB1, ADI1,
AGRP, PGLYRP1, SOX13, KAT8, PILRA, ENKUR, RLBP1, CHPT1, TOLLIP, CCNB2, ZNF764, PRR5, SMC1B, GPX7, ASB5, ZSCAN30, BNC1, POU2F2, COL20A1, GNB3, TNFRSF11B, DNTT, PELI2, NGFR, METTL18,
ZNF354A, NCOA5, PLEKHF2, PIEZO2, TXNDC11, KEAP1, SLC18A2, CLEC12A, PPP1R14D, SERPINI1, ELF3, ADH7, RPS6, UBASH3A, PELO, GNAO1, MYPN, RALGAPB, DNAAF6, OR4C3, CINP, STX3, G6PC3, ANAPC4, CST11,
GJB2, SEC31B, TNRC6A, BCL2L10, YAE1, TRAP1, CD300LD, FOXA1, PTPRA, IZUMO1, GJB6, RP1L1, NALCN, STK4, SH2B2, C9orf40, TMEM196, ALDH4A1, SOD1, TRIR, PLXNC1, COMMD8, CHTF18, GPX6, RSU1,
CPE, PLA2G6, EXOC3L2, TIFAB, P2RY10, ERCC6L, CSMD3, PRKD3, FBXO32, NANS, CXCR1, SDS, C11orf24, HSPA4, UBR4, COX7A2, NLRP2, ABHD16A, HIF1A, PTPRCAP, RNF138, PGM2, WDR47, SHISA9, NUTF2,
C1QTNF2, TRIM31, MLC1, PLK4, GRB7, L3HYPDH, MATN4, ITGA10, UPK1B, P3H4, ALKBH3, GRIP1, CAMK2G, PIPOX, P4HTM, GRM2, IGF2BP3, NSD2, ANKS4B, KRT17, VKORC1, TMEM38B, PEG3, DRG1, HPX,
OXGR1, SPEN, RHBDF1, TAGLN2, TMEM175, DUOXA1, LDB1, MYEF2, LRIT2, ADGRV1, TTC14, RAB11FIP3, RUFY4, ALKBH8, SLC45A2, SPTSSA, GNL3L, TSLP, DNAH1, NLRX1, STK3, FBLN1, ANKRD23, ZNF250, MYL12B,
PFDN5, TSPAN4, SFXN2, AGBL5, POU2AF3, NUPR1, GPS1, FGF19, CTSK, CYP1A1, GNG2, IFNAR1, FMO1, MED27, ACP2, TMC8, JADE1, NPFF, COL5A2, ZNF623, ARR3, ME2, ETNPPL, TMEM171, SERINC4,
BATF3, RIMOC1, RABL2A, TRIM28, C1QTNF6, PRPSAP2, PMPCA, EFNA5, BTN1A1, PWP1, SMAD2, ADAMTSL4, CCNB1, MEPCE, USP36, MANSC1, TSEN34, FLYWCH2, AP5S1, LDOC1, TMED3, RWDD2B, LRRC40, ALDH16A1, PLEK2,
TMEM161B, KLHL34, NTS, SSH2, UBE2O, UGT1A3, MCRIP2, USP19, GRM6, INO80C, HIGD1C, COX16, FCN1, SFSWAP, VIL1, C3orf52, PNMT, KCNE4, PTPRO, UGT1A4, MBL2, IRGC, DYRK1B, TAPBPL, SINHCAF,
KANSL3, IFT70A, DLX1, PLA2R1, LMTK3, NKTR, CRLF2, TRAPPC5, PTS, CLN3, C11orf86, PKIA, FGF20, MMP28, HORMAD1, CRIPTO, ATAT1, B4GALNT2, RPP21, ZNF410, WDFY4, GPRC5A, CFAP418, TRMT11, LRTM1,
PRKAG2, ADPGK, EFR3B, CDS2, ACTR2, SEMA4G, NAA80, DMTN, NAA60, TERF1, DDAH2, PRPH2, TGS1, CSGALNACT2, SAV1, ACCS, HTR3B, SERPINA10, HIGD1B, RIC8A, ACYP1, SAP18, GOLGA5, HOXA4, LONRF3,
CETN3, SGSM2, DPYD, SCNN1G, ZC3HC1, CIDEB, HES1, CST5, PROM2, HSF4, TTLL9, CHMP2A, KBTBD11, TTC24, TAAR5, EFHD1, GRHPR, CHAF1B, WDR81, SLC4A1, MTARC1, CFAP68, DPH2, ABHD14B, PHAX,
MAPKAPK3, GRIP2, PBK, CXCR2, LAD1, GNB1L, NUFIP1, SLC25A34, UFL1, ARL6, ACER3, PDIK1L, CREB3L3, MBD6, PRPF40B, TMEM101, COL11A1, RBL1, SRCAP, FTSJ3, MCM3, EPM2AIP1, PPP4C, C2orf80, NPR2,
CDC14A, AMY2B, FOLR2, KIF24, HSPA1L, NME2, CIB3, PPAT, NUP43, SLC6A11, VMA22, KCNH8, FXR2, GRTP1, ENTPD1, CSN2, DHX34, ANXA4, SLC3A1, CPSF3, DAPL1, IDO2, SAMD4B, CCNK, IL13RA1,
USP30, CMTM8, ART4, AOX1, ANKRD10, GRXCR2, RGL2, CELF4, PRMT6, CDC73, RNPEPL1, HECA, RASSF4, FGL1, NRP2, SLC2A9, C1orf50, IL22RA1, SERPINB12, SESN3, MZT2A, MEOX2, BCL2L2, MS4A3, CCDC8,
NECAP2, TBC1D10C, ANK3, CNR2, GRM7, AMT, LAIR1, EIF4G3, TSPOAP1, PPIH, SOD3, PPOX, HSD17B2, KISS1, DND1, EVL, POLR2K, SPEM2, XBP1, CD74, SLC5A3, LMF1, PROKR2, PSMG3, GRN,
ITIH3, CLDN10, CDH3, AVPI1, LOC102723903, BRINP3, CAMSAP1, ZNF24, SRSF2, MYO1G, LIG1, PDGFRB, KLHL10, CCT4, PIWIL4, GNPAT, RNF144B, OR51I1, MAST1, SIX3, OR6S1, ACER1, ZNF879, MTRF1L, GALM,
PRKAA2, ATP13A5, CYBB, INAVA, ISX, METTL21A, ATP5MC1, DNAH7, TECRL, RAPSN, USB1, TMUB1, BCAN, RNPS1, H2BC10, USP1, PKD2, ZPR1, SLC15A2, NIPAL1, ARHGAP17, CD300E, FIBP, CCNC, HMGN1,
ALKBH4, CELA1, WNT1, TGFB2, IRX3, UBIAD1, MYLK, EMCN, TMT1B, RLN1, IL18BP, CDK5, ZHX2, C14orf180, CSHL1, GPT, UTP18, IGSF1, B4GALT4, B3GNT3, SH3TC1, CYP7B1, PHEX, GTSE1, EBPL,
CCDC15, PELI1, CDKL4, PLG, G6PC1, GNAZ, PFKL, GPR171, HIPK3, GNG4, RPP40, POMC, TAS2R16, TMEM45B, RCN2, METTL21C, SSR1, THOC5, PSKH1, ENG, C11orf91, EFCAB7, HNMT, RPS13, MED11,
ITFG2, MORF4L2, PIK3C2B, TMEM145, UBP1, ISL2, MPP4, AFF4, CRP, SCARA5, HSD17B13, MAOB, GC, FAM50A, FHIP2A, IL2RB, CORO1C, TNFRSF19, C14orf119, SZRD1, CLDN8, PCTP, GRHL1, P2RY14, THAP1,
RAB29, OGFOD3, NKG7, SFPQ, FGL2, OVGP1, CREB5, SLC7A5, SGMS1, DVL1, AAR2, IFNLR1, NOP9, ADGRL2, OSGIN1, TMEM89, YIPF7, DAP3, FAM76B, MRPS23, UGT2B28, SDAD1, ENKD1, WASHC1, HCN3,
STMN3, FOSL2, TEX11, FGFR3, RASSF7, TIMM50, BBS10, SRMS, MPZL3, TJAP1, MATN3, CDH22, MKI67, DPY19L2, ZNF580, SSBP1, HLA-DQA1, OR1D2, JPH2, IL1RN, SENP6, FKBP10, PCP4, FERMT2, GPR162,
ALPK3, ATG9B, TRIB3, DPM3, KDM8, ACTR5, GPR4, KIDINS220, ZNF2, CD320, ADAM28, INTS9, ZMPSTE24, RNF185, CRTAP, G3BP1, CLDN5, RPS19, ZNF76, ATP13A4, GPC4, CCL2, LOXL3, TMEM229A, VWA5A,
NTM, MARCKSL1, PLEK, MARCHF4, GPC6, RABIF, BRWD1, EPHB4, PHACTR4, SLC43A1, SPACA3, TARS1, WDR77, SLC2A4, TAF9B, GTF2IRD1, ZNF639, CHORDC1, ELOVL3, MTMR10, UMPS, ALCAM, TEX28, ETNK1, BCL3,
EPB41L5, METAP1D, RAG1, MYL6B, ACAD10, FGF3, MSTO1, FAM53A, CBLC, MYO5B, ZFAND5, DNAJB13, RYR2, C1GALT1, ARRDC2, DNASE1, FRG1, IL17RB, INCENP, AURKAIP1, ING4, PTGS2, SMARCA2, NHERF4, SDC2,
WEE2, PARD3B, EXOSC3, SERPINA5

Low expression (291):
TMEM170A, DMXL1, FOXI2, NDUFB6, KLHL30, RALGPS1, NPTX1, IER5L, TTLL4, KIFBP, TSLIG3B, PPM1L, CFAP107, ZNF668, PEDS1, VPS8, NEK9, GOLGA1, METTL1, CFAP45, YRDC, VWA3B, PGBD5, NUP62, VIRMA,
PHIP, ING1, HOXD3, GEMIN8, ATP2B2, ST6GALNAC2, TATDN1, TRPA1, ABCA4, ATP2B1, C6orf163, NEB, HSPBAP1, NPLOC4, JPH1, MSH3, CCNE1, PDS5A, BICD1, RAPGEF1, OPA1, YKT6, WDR89, EPC1, RIPOR1,
SYNDIG1L, TPGS1, ASPRV1, CNKSR1, STAR, PCCB, AK9, DCUN1D3, DDHD2, TRIM35, ACTN1, TRIOBP, ARL13A, ITGA5, TMEM252, IFT122, OSTM1, TRIM65, LIN52, FBRSL1, MAP7, ABCC10, PMS2, IGFBP2, IBTK,
OARD1, POFUT1, KLHDC1, PSMD6, CITED2, TBC1D30, TOGARAM1, POLR3G, CIP2A, GALR3, CLDN17, PRSS46P, RETREG3, CACNG3, EMP2, TSPAN5, RASA3, JAK2, SLC9D1, NSMF, KCNK6, RAB11FIP2, ANKMY1, IL13, DIS3,
LDAH, SBSN, SLC9A5, NFKBID, CEP295, ACTR1B, ACAD11, FBXO34, ANKRD33B, NOL9, MRPL3, PRKAG1, RNF133, ARL14EPL, HAGH, EHD1, RTP1, NUP85, ANAPC11, SLC17A7, GLMN, LETM1, RP2, LYSMD1, ZNF585A,
CHRNG, CENPC, TRA2A, LRRC59, SHISA6, PGP, SGCB, KCNJ12, SPA17, ATXN3, RNF157, OVOS2P, BSN, SPRY3, SACK1A, NAT9, FBXL9P, EXTL2, WDFY2, POLG, DIAPH1, PSMC3, CIT, FSAF1, SRGAP2,
ORMDL2, PRPF39, ADCK2, ILRUN, ELOVL2, HAAO, FGFR1OP2, HIGD2A, DCLK1, NSMCE3, PPIG, SPARCL1, CCT5, SPATA13, HPGDS, GNA12, MRPL53, LGI1, CXCR3, CYTH3, NLRP4, SLC6A17, FHIP2B, RNASEH2B, RTN3,
USP31, FRS2, IRAK3, CDK8, TENT4A, XPO5, PDHB, MRPL49, FAM185A, SLC25A16, TPPP2, VGLL3, NEU1, CBLB, STIM2, EVI5, INSIG2, NDUFAF4, MDFIC, SPATA6, TRPV2, SVIL, IL40, ZNF799, EID2,
GPD1, BCKDHB, HSPE1, ZNHIT2, TMEM151B, SH3BGRL3, ZNF707, MRPL17, FABP2, TMEM151A, PSPC1, TRAPPC3, CLDN18, FGD1, LDAF1, RLF, IRF2BPL, SRRM4, PPP2R5E, IPPK, RASSF3, RSL1D1, DHX37, SAXO6, LIN7B,
FLVCR2, FBXO31, ARID5B, ORC6, CCDC87, SHISA5, TMEM102, DNAJB14, DDX46, RGS16, SMARCAL1, HOXC5, NIT1, IPO8, SLC10A3, GSTK1, MOB4, TIMM44, WDR64, NET1, TRAPPC14, DDX28, GRIA3, MMP24, TRIM10,
NEO1, PIGB, RBM26, KCNQ3, NT5M, RIBC1, SUPT4H1, LTB, NAA40, NREP, CNDP2, RHOT2, GMEB2, SRPK1, RECQL, NUDT16L1, YOD1, PSME2, PDCD2, NAT10, ZNF646, NPM2, TPRG1L, GCAT, CKMT2,
UROS, KAT6A, RBM41, AP1S3, OGDHL, DNTTIP2, SLC25A37, HLA-A, ZNF710, GOPC, GADD45A, FAM135B, CLPP, YBX3, PGAP4, RIMKLA
